microRNA set: NLE1
Species: Homo sapiens
Database: miEAA, miRTarBase mature

microRNAs (31):
- hsa-miR-4747-5p
- hsa-miR-6868-5p
- hsa-miR-5196-5p
- hsa-miR-3714
- hsa-miR-6089
- hsa-miR-30c-5p
- hsa-miR-6879-5p
- hsa-miR-6134
- hsa-miR-4472
- hsa-miR-6803-5p
- hsa-let-7b-5p
- hsa-miR-3919
- hsa-miR-6752-5p
- hsa-miR-16-5p
- hsa-miR-222-3p
- hsa-miR-6801-5p
- hsa-miR-6751-5p
- hsa-miR-6835-5p
- hsa-miR-9500
- hsa-miR-92a-3p
- hsa-miR-4756-3p
- hsa-miR-1207-3p
- hsa-miR-98-5p
- hsa-miR-375-3p
- hsa-miR-605-3p
- hsa-miR-4447
- hsa-miR-2467-3p
- hsa-miR-484
- hsa-miR-6842-5p
- hsa-miR-7110-5p
- hsa-miR-92a-2-5p
